Organism: Aspergillus nidulans FGSC A4
Source: Gene Ontology annotations
Aspect: molecular function
Evidence codes: IDA direct assay; ISA sequence alignment

Genes annotated directly (2):
- ANIA_02251 (protein BEST1): enables, IDA PMID:21596151
- ANIA_06909 (protein BEST2): enables, ISA PMID:21596151

Further genes annotated to more specific terms (3):
ANIA_04402 ANIA_02308 ANIA_06311

GO term: monoatomic anion channel activity
Enables the energy-independent facilitated diffusion of a monoatomic anion through a transmembrane aqueous pore or channel.
Identifier: GO:0005253
Parent terms: is a monoatomic ion channel activity; is a monoatomic anion transmembrane transporter activity
Child terms with annotated genes: chloride channel activity (4); voltage-gated monoatomic anion channel activity (4)
